Organism: Rattus norvegicus
Source: Rat Genome Database disease ontology annotations
Evidence codes: ISO sequence orthology

Genes annotated directly (32):
- Ada (adenosine deaminase): ISO PMID:9255891
- Atp1b2 (ATPase Na+/K+ transporting subunit beta 2): severity, ISO PMID:28302172
- Ccl4 (C-C motif chemokine ligand 4): ISO PMID:16988274
- Ccl5 (C-C motif chemokine ligand 5): ISO PMID:18717637
- Ccr5 (C-C motif chemokine receptor 5): ISO PMID:16988274
- Clec5a (C-type lectin domain containing 5A): severity, ISO PMID:28302172
- Col3a1 (collagen type III alpha 1 chain): severity, ISO PMID:28302172
- Col6a1 (collagen type VI alpha 1 chain): severity, ISO PMID:28302172
- Col6a2 (collagen type VI alpha 2 chain): severity, ISO PMID:28302172
- Crp (C-reactive protein): ISO PMID:21426633
- Dnase1l3 (deoxyribonuclease 1L3): severity, ISO PMID:28302172
- Fcer2 (Fc epsilon receptor II): severity, ISO PMID:28302172
- Flt1 (Fms related receptor tyrosine kinase 1): severity, ISO PMID:28302172
- Galc (galactosylceramidase): ISO PMID:12225900; ISO PMID:27490360; ISO PMID:29301655; 1 more
- Hdc (histidine decarboxylase): ISO PMID:17158962
- Htra3 (HtrA serine peptidase 3): severity, ISO PMID:28302172
- Ifng (interferon gamma): ISO PMID:7935058
- Il13 (interleukin 13): ISO PMID:20416219
- Il17a (interleukin 17A): treatment, ISO PMID:17198762
- Il17c (interleukin 17C): ISO PMID:17198762
- Il17f (interleukin 17F): treatment, ISO PMID:17198762
- Il22ra2 (interleukin 22 receptor subunit alpha 2): severity, ISO PMID:28302172
- Il23a (interleukin 23 subunit alpha): treatment, ISO PMID:17198762
- Inhba (inhibin subunit beta A): severity, ISO PMID:28302172
- Klrb1 (killer cell lectin-like receptor subfamily B member 1): severity, ISO PMID:28302172
- Ms4a1 (membrane spanning 4-domains A1): severity, ISO PMID:28302172
- Pld4 (phospholipase D family, member 4): severity, ISO PMID:28302172
- Spib (Spi-B transcription factor): severity, ISO PMID:28302172
- Tcf7 (transcription factor 7): severity, ISO PMID:28302172
- Tcl1a (Tcl1 family Akt coactivator A): severity, ISO PMID:28302172
- Tnf (tumor necrosis factor): ISO PMID:20416219
- Tnfrsf13c (TNF receptor superfamily member 13C): severity, ISO PMID:28302172

Disease: Mycoplasma pneumoniae pneumonia
A bacterial pneumonia that is caused by the bacterial species Mycoplasma pneumoniae. The symptoms include chest pain, chills, dry cough which is not bloody, excessive sweating, fever, headache and sore throat.
Identifier: DOID:13276
Synonyms: cold agglutinin positive pneumonia; mycoplasmal pneumonia; mycoplasma pneumonia; mycoplasma pneumonias; pneumonia due to Eaton's agent; pneumonia due to mycoplasma pneumoniae
Parent terms: is a bacterial pneumonia; is a Mycoplasma Infections
